# cAMP biosynthetic process (GO:0006171)

Organism: Drosophila melanogaster
Source: FlyEnrichr library GO Biological Process GeneRIF Predicted zscore
Set type: genes predicted for the term from their co-expression with genes already linked to it

Genes (116):
2mit 5-HT1A 5-HT2B Ace Actbeta AGO1 Alk aPKC Aplip1 Appl Atg1 bchs brp bun CadN Cadps CaMKII CASK Cds chn cmpy Cow cpo cpx csw
Dab Dap160 dlg1 dnc Dop1R1 Dscam2 eIF4EHP Eip75B elav Eph ewg ey fred futsch fwe Galphao Gfrl Hcs Hr3 Hs3st-A inaE jeb lap Lar Lgr1
Lrp4 Lrrk Mef2 mei-P26 mGluR miple1 Nep3 Nf1 Nlg2 Nlg3 norpA Nrx-1 nSyb nwk Oamb Octalpha2R pan par-1 Pcf11 Pde6 pHCl-1 Pka-C1 Pkn Plc21C PlexB
pre-mod(mdg4)-AD pum Pur-alpha Rab3 Rbfox1 Rbp rdgB rg RhoGAPp190 robo3 rut Schip1 sdt Sema1a Sema2b Shal shi side Sik2 Snap25 sNPF sns stmA Sxl Syn
Syt1 Syt4 tau Ten-a ths Tob tow toy Tusp unc-104 unc-13 wdb wit wnd wrd Zyx
